dopamine biosynthetic process from tyrosine
Rattus norvegicus, Gene Ontology annotations

The chemical reactions and pathways resulting in the formation of dopamine (3,4-dihydroxyphenylethylamine) from L-tyrosine, via the metabolic precursor 3,4-dihydroxy-L-phenylalanine (L-dopa). Dopamine is a catecholamine neurotransmitter and a metabolic precursor of norepinephrine and epinephrine.

Identifier: GO:0006585
Synonyms: dopamine anabolism from tyrosine; dopamine formation from tyrosine; dopamine synthesis from tyrosine
Parent terms: is a dopamine biosynthetic process
Aspect: biological process
Evidence codes: IBA biological aspect of ancestor; IDA direct assay; IEA electronic annotation; IMP mutant phenotype; ISO sequence orthology

Genes annotated directly (1):
- Th (tyrosine hydroxylase): acts upstream of or within, ISO | involved in, IMP PMID:11943812; IMP PMID:19584816; IDA PMID:20025246; IDA PMID:2427363; 2 more
